Organism: Mus musculus
Source: miEAA, miRTarBase mature

microRNAs (1):
mmu-miR-148a-3p

microRNA set: Fcgr2b
